# nephrogenesis

Organism: Homo sapiens
Source: Harmonizome dataset GeneRIF Biological Term Annotations
Set type: biological term
Association: gene-biological term associations from literature-supported statements describing functions of genes
Measurement: association by literature curation

Genes (22):
- AGT (angiotensinogen)
- BCL2 (BCL2 apoptosis regulator)
- BMP4 (bone morphogenetic protein 4)
- CLCN5 (Cl-/H+ antiporter 5)
- EPCAM (epithelial cell adhesion molecule)
- GDF11 (growth differentiation factor 11)
- HGF (hepatocyte growth factor)
- HNF1B (HNF1 homeobox B)
- MET (MET proto-oncogene, receptor tyrosine kinase)
- MMP7 (matrix metallopeptidase 7)
- MPZ (myelin protein zero)
- MUC1 (mucin 1, cell surface associated)
- PAX2 (paired box 2)
- PCSK5 (proprotein convertase subtilisin/kexin type 5)
- PKD1 (polycystin 1, transient receptor potential channel interacting)
- PKD2 (polycystin 2, transient receptor potential cation channel)
- PXN (paxillin)
- REN (renin)
- TAL1 (TAL bHLH transcription factor 1, erythroid differentiation factor)
- TP53 (tumor protein p53)
- VHL (von Hippel-Lindau tumor suppressor)
- WT1 (WT1 transcription factor)
